Organism: Homo sapiens
Source: Harmonizome dataset CTD Gene-Disease Associations
Set type: disease
Association: gene-disease associations by manual literature curation
Measurement: association by literature curation

Genes (9):
ATP5F1B, HMOX1, HYOU1, P4HB, NQO1, PDIA3, TBP, HSPA5, HSPA8

Gene list: Spinocerebellar Ataxia 17
Link: http://ctdbase.org/detail.go?type=disease&acc=MESH:C564616
